regulation of leukocyte proliferation
Canis lupus familiaris, Gene Ontology annotations

Any process that modulates the frequency, rate or extent of leukocyte proliferation.

Identifier: GO:0070663
Parent terms: is a regulation of cell population proliferation
Regulates: regulates leukocyte proliferation
Child terms with annotated genes: regulation of mononuclear cell proliferation (111); negative regulation of leukocyte proliferation (42); positive regulation of leukocyte proliferation (67); regulation of osteoclast proliferation (4)
Aspect: biological process
Evidence codes: IEA electronic annotation

Genes annotated directly (1):
- HHEX (hematopoietically expressed homeobox): involved in, IEA

Further genes annotated to more specific terms (117):
A0A8I3NB07, A0A8I3PIW2, A0A8I3RXZ7, AHR, AIF1, ANXA1, ARG1, ATM, BCL2, BMI1, BMP4, BST1, BTLA, CCR2, CD22, CD274, CD276, CD28, CD38, CD40LG, CD6, CD80, CD86, CEBPB, CLCF1,
CRP, CRTAM, CSF1, CSF2, CSF2RB, CTLA4, EBI3, EPHB2, FADD, FGF10, FOXJ1, FOXP3, GLMN, GPR183, GREM1, HAVCR2, HLA-DMB, HMGB1, ICOSLG, IGF2, IGFBP2, IHH, IKZF3, IL10, IL12A,
IL12B, IL12RB1, IL15, IL18, IL1A, IL1B, IL21, IL23A, IL27, IL2RA, IL4, IL4I1, IL6, IRF1, IRS2, JAK2, LEP, LGALS3, LGALS9, LOC106559612, LOC119875990, LOC484314, MAPK8IP1, MIF, MZB1,
NCK1, NCK2, NFATC2, NMBR, OCSTAMP, PDCD1LG2, PHF7, PLA2G2D, PLA2G2F, PLA2G5, PRKAR1A, PRNP, PTPN22, PTPRC, PYCARD, RAC2, RASAL3, RC3H1, SASH3, SDC4, SLAMF1, SOX11, TFRC, TGFBR2, TLR9,
TMEM131L, TNFRSF13B, TNFRSF13C, TNFRSF14, TNFRSF1B, TNFRSF21, TNFSF13, TNFSF13B, TNFSF18, TNFSF4, TYROBP, VSIG4, VSIR, VTCN1, ZBTB7B, ZP3, ZP4
